GO term: cell adhesion
Species: Gallus gallus
Database: Gene Ontology annotations
Description: The attachment of a cell, either to another cell or to an underlying substrate such as the extracellular matrix, via cell adhesion molecules.
Identifier: GO:0007155
Parent terms: is a cellular process
Child terms with annotated genes: cell-substrate adhesion (101); cell adhesion mediated by integrin (22); cell adhesion involved in heart morphogenesis (5); cell-cell adhesion (320)
Aspect: biological process
Evidence codes: IBA biological aspect of ancestor; IDA direct assay; IEA electronic annotation; IMP mutant phenotype; ISS sequence or structural similarity; TAS traceable author statement

Genes annotated directly (6):
- ALCAM (activated leukocyte cell adhesion molecule): involved in, IMP PMID:1873027; IBA
- CDH2 (cadherin 2): involved in, TAS PMID:15254905; IEA
- EMP2 (epithelial membrane protein 2): involved in, IBA; IEA
- FN1 (fibronectin 1): involved in, IDA PMID:9739157
- LOC423176 (astacin like metalloendopeptidase 1): involved in, ISS PMID:22206759
- PRKX (protein kinase cAMP-dependent catalytic subunit PRKX): involved in, IBA; IEA

Genes annotated directly: involved in, IEA (149):
A0A8V0X5B8 A0A8V0XTP1 A0A8V0Y376 A0A8V0Y3R5 A0A8V0Y8G2 A0A8V0Y8Q6 A0A8V0Y912 A0A8V0Y9G2 A0A8V0Y9J7 A0A8V0Y9Q6 A0A8V0Y9R8 A0A8V0Y9Z0 A0A8V0YA27 A0A8V0YA68 A0A8V0YBQ5 A0A8V0YBZ8 A0A8V0YC21 A0A8V0YGJ0 A0A8V0YH40 A0A8V0YWU8 A0A8V0Z5U7 A0A8V0ZI40 A0A8V1AKK7 ACAN ADAM17
ADAM9 ADGRG1 AGGF1 BCAN BMP7 CAPN15 CD24 CD34 CD9 CDH1 CDH10 CDH11 CDH12 CDH13 CDH15 CDH17 CDH18 CDH19 CDH20 CDH22 CDH23 CDH3 CDH4 CDH5 CDH6
CDH7 CDH8 CDH9 CDHR3 CELSR2 CELSR3 CNTN2 COL16A1 COL5A1 COMP CTNNA1 CTNNA2 CTNNA3 CTNNAL1 CTNNB1 CYP1B1 DAG1 DCHS1 DSC1 DSG2 DSG4 FARP2 FAT1 FAT2 FAT3
FERMT1 FREM2 GRHL2 HAPLN1 HAPLN2 HAPLN3 HAPLN4 IBSP IGFBP7 ITGA1 ITGA11 ITGA2 ITGA2B ITGA3 ITGA4 ITGA6 ITGA7 ITGA8 ITGA9 ITGAD ITGAV ITGB1 ITGB2 JAK2 JAM3
JUP KITLG LAMA5 LAMC1 LMLN LOC101750972 LOC107049090 LOC107050560 LOC112533425 LOC414835 LOC421195 LOC430496 LYVE1 MADCAM1 MAEA MXRA8 NCAM1 NCAM2 NCAN NECTIN3 PARVA PARVB PARVG PCDH12 PCDH8
PCDHGC5 PLEKHA7 POSTN PTPRK PXDN RPSA2 SELE SELP STAB1 STAB2 SUSD5 THBS1 THBS2 THBS4 THY1 TINAG TLN1 TLN2 TM9SF4 TNFAIP6 TOR1A VCAM1 VCAN VWF

Genes annotated directly: involved in, IEA; IBA (33):
- A0A8V0Y4J3
- A0A8V0Y4Q0
- A0A8V0Y963
- A0A8V0Y969
- A0A8V0Y9A2
- A0A8V0Y9I1
- A0A8V0YEJ4
- A0A8V0YHQ9
- A0A8V0YHX4
- A0A8V0YMH8
- CADNL (neural-cadherin-like)
- CD44 (CD44 molecule)
- CDHR1 (cadherin related family member 1)
- CDHR2 (cadherin related family member 2)
- FAT4 (FAT atypical cadherin 4)
- LOC100859022 (protocadherin gamma-A8-like)
- LOC121106708 (protocadherin alpha-3-like)
- LOC121106719 (protocadherin gamma-A5-like)
- LOC768760 (protocadherin delta 1)
- NINJ1 (ninjurin 1)
- NINJ2 (ninjurin 2)
- PCDH1 (protocadherin 1)
- PCDH10 (protocadherin 10)
- PCDH11X (protocadherin 11X)
- PCDH15 (protocadherin related 15)
- PCDH17 (protocadherin 17)
- PCDH18 (protocadherin 18)
- PCDH19 (protocadherin 19)
- PCDH20 (protocadherin 20)
- PCDH7 (protocadherin 7)
- PCDH9 (protocadherin 9)
- SPP1 (secreted phosphoprotein 1)
- VCL (vinculin)

Genes annotated directly: involved in, IBA (19):
SRC, CLDN11, ADAM32, WISP2, WISP1, CTGFL, ADAM32L1, CYR61, PARD3B, ADAM32L2, DPT, FER, FES, GPNMB, CCN3, A0A1D5PL70, ANXA2, SPON1, PDPN

Further genes annotated to more specific terms (249):
A0A1L1RJB9, A0A8V0X134, A0A8V0X3V8, A0A8V0X690, A0A8V0YK80, A0A8V0YKL7, A0A8V0ZAN4, A0A8V0ZN40, A0A8V0ZTF3, A0A8V0ZUE7, A0A8V1AE21, A0A8V1AFM6, ACTN2, ADAMTS12, ADD2, ADGRL3, AFDN, AGRN, AMIGO2, AMIGO3, ANGPTL3, APOA4, ARVCF, ASTN1, ASTN2,
ATP2C1, ATRN, ATVR1, AXL, BCR, BLOC1S4, BOC, BSG, BVES, CADM1, CADM2, CADM3, CBLN1, CCDC141, CD2, CD200, CD200L, CD47, CD63, CD93, CD99, CDHR5, CLDN19, CLDN2, CLSTN1,
CLSTN2, CLSTN3, CNTN1, CNTN4, CNTN6, CORO2B, CRB1, CRB2, CRTAM, CSPG4, CSTA, CTNND1, CTTN, CYFIP2, DLG1, DLG2, DLG3, DLL1, DSCAM, DSCAML1, DSP, EFNA5, EGFR, ELFN1, ELFN2,
ENTPD1, EPCAM, EPDR1, EPHA1, EPHB1, EPHB3, ESAM, EZR, FBLIM1, FBN1, FERMT2, FERMT3, FGA, FGB, FGFRL1, FGG, FGL1B, FLRT2, FLRT3, FRAS1, FREM1, FYB2, FZD4, GATA5, GCNT1,
GLDN, GPC4, GRID2, HMCN1, HOXD3, HPSE, HSPG2, ICOS, IGDCC3, IGDCC4, IGSF11, IGSF5, IGSF9, IGSF9B, IL1RAP, ILK, ITGB1BP1, ITGB3, ITGB4, ITGB5, ITGB6, ITGBL1, JAM2, KIFC2, KIRREL1,
KIRREL3, KIT, L1CAM, LAMB1, LAMB2, LAMB4, LGALS2, LIMS1, LIMS2, LOC100857714, LOC101748153, LOC101750739, LOC107049666, LOC107054133, LOC121106448, LOC396098, LOC770026, LPP, LRFN5, LRRC4C, LRRC7, LSAMP, MDGA1, MEGF10, MEGF11,
MEGF6, MICALL2, MIP, MKLN1, MMP24, MMRN1, MPZ, MSLN, MSLNL, MSN, NECTIN1, NEO1, NEXN, NFASC, NID1, NID2, NPTN, NRCAM, NT5E, NTM, NTN4, NTN4L, NTNG1, OPCML, OTOA,
P2RY12, PALLD, PEAK1, PEAR1, PECAM1, PERPA, PERPB, PIP5K1A, PKP1, PKP2, PKP3, PKP4, PLXNB2, PODXL2, POPDC2, PPP1CA, PRICKLE1, PRTG, PTK7, PTPRD, PTPRS, PTPRT, PXN, Q90610, RAC1,
RADIL, RAP2B, RCC2, RET, ROBO1, ROBO3, ROBO4, RSU1, SCARF1, SCARF2, SCRIB, SDK1, SDK2, SEMA4D, SLAMF1, SLC6A4, SLITRK1, SLITRK5, SMAD6, SNED1, SORBS1, SPARCL1, SRCIN1, SRPX2, SVEP1,
SYK, TECTA, TEK, TENM1, TENM2, TGFB2, TGFBI, THSD1, TJP1, TJP2, TJP3, TMEM47, TMIGD1, TNIP1, TNN, TSTD1, TUBB1, UNC5D, VEZT, VMP1, VSIG10, VWA2, WHAMM, XG
